Cholinergic neuron, Brain
Homo sapiens, CellMarker 2.0

Cell Ontology: CL:0000108
Papers: Microglia integration into human midbrain organoids leads to increased neuronal maturation and functionality. Glia 2022 (PMID 35262217)
Tissue: Brain
Condition: normal

Marker genes (1):
- SLC18A3 (solute carrier family 18 member A3): experiment (PMID 35262217)
